Organism: Homo sapiens
Source: miEAA, GO Annotations indirect mature

microRNAs (27):
hsa-miR-10a-5p, hsa-miR-10b-5p, hsa-miR-1238-3p, hsa-miR-124-3p, hsa-miR-124-5p, hsa-miR-1250-3p, hsa-miR-126-5p, hsa-miR-153-5p, hsa-miR-16-5p, hsa-miR-1825, hsa-miR-199a-5p, hsa-miR-199b-5p, hsa-miR-335-5p, hsa-miR-3620-3p, hsa-miR-3663-3p, hsa-miR-3925-3p, hsa-miR-4255, hsa-miR-4691-5p, hsa-miR-4786-3p, hsa-miR-616-3p, hsa-miR-627-3p, hsa-miR-665, hsa-miR-670-3p, hsa-miR-6749-3p, hsa-miR-6792-3p,
hsa-miR-6871-3p, hsa-miR-765

microRNA set: glucuronylgalactosylproteoglycan 4-beta-N-acetylgalactosaminyltransferase activity (GO:0047237)
